Organism: Rattus norvegicus
Source: Rat Genome Database disease ontology annotations
Evidence codes: ISO sequence orthology

Genes annotated directly (1):
- Spg11 (SPG11 vesicle trafficking associated, spatacsin): ISO from CTD; ISO from OMIM; ISO from ClinVar PMID:16199547

Disease: amyotrophic lateral sclerosis type 5
An amyotrophic lateral sclerosis that has material basis in mutation in the SPG11 gene on chromosome 15q21.
Identifier: DOID:0060197
Synonyms: ALS5; amyotrophic lateral sclerosis 5; juvenile amyotrophic lateral sclerosis 5
Parent terms: is a Juvenile Amyotrophic Lateral Sclerosis
